BL5418 (DLG5)
Homo sapiens, Harmonizome dataset NURSA Protein Complexes

Set type: protein complex
Association: protein-protein complex associations by identification of protein in complex recovered using IP-MS
Measurement: protein complex by immuno-precipitation followed by mass spectrometry

Genes (350):
ACIN1, ACTB, ACTG1, ACTG2, ACTL6A, AHNAK, ALDOA, ALS2, ANXA2, ARCN1, ARF4, ARL1, ATF2, ATXN10, AXDND1, B3GLCT, BAZ1A, BAZ1B, BRD4, C12orf43, C4A, CAPZB, CBX8, CCAR2, CCNT1,
CCT2, CCT3, CCT4, CCT8, CD2BP2, CDC5L, CDC73, CDK9, CDKN2AIP, CHD8, CHTOP, CLTC, COPZ1, CORO1C, CPD, CPSF1, CPSF7, CSTA, CTNNBL1, CTR9, CUL5, CYFIP1, DBT, DCD, DDX17,
DDX18, DDX21, DDX39A, DDX3X, DDX42, DDX47, DDX5, DDX50, DDX51, DDX54, DHX15, DHX9, DIDO1, DKC1, DLAT, DLD, DLG5, DLST, DSG1, DSP, DYNC1H1, EEF1A1, EEF1A2, EEF1G, EFHB,
EIF4A1, EIF4A2, ELAVL1, ENO1, ERH, ESCO2, EWSR1, EXOSC10, FASN, FBL, FBXO30, FEN1, FGF2, FHL3, FIP1L1, FLNA, FLNC, GAR1, GATAD2A, GCN1, GLYR1, GRHL1, GTF2H4, GTF2I, H1-2,
H1-5, H2AZ2, HCFC1, HDLBP, HEXIM1, HEXIM2, HNRNPA1, HNRNPAB, HNRNPD, HNRNPK, HNRNPM, HNRNPU, HP1BP3, HRNR, HSD17B4, HSP90AA1, HSP90AB1, HSPA1A, HSPA1B, HSPA1L, HSPA2, HSPA5, HSPA6, HSPA8, HSPB1,
HSPD1, IMP4, INTS1, INTS13, INTS3, INTS6, IQGAP1, JUP, KAT8, KCTD3, KHSRP, KIF11, KNOP1, KPNA2, KPNB1, LARP7, LDHA, LIMCH1, LMNA, MAD1L1, MAGED2, MAP2K2, MAP7, MARK3, MATR3,
MDC1, MIDEAS, MIOS, MKI67, MORC2, MPRIP, MSANTD4, MSL2, MSL3, MTA2, MTCL1, MTMR3, MTRES1, MYH10, MYH11, MYH14, MYH9, MYL12B, MYL6, NAT10, NF1, NHP2, NHSL2, NMNAT1, NOLC1,
NONO, NOP10, NOP2, NOP56, NOP58, NPM1, NUCLEOLIN, NUMA1, OGDH, PAF1, PARP1, PAXBP1, PBRM1, PCBP1, PCF11, PDHX, PFN1, PHGDH, PIBF1, PINX1, POLDIP3, POLR1A, POLR1B, POLR1C, POLR1D,
POLR1E, POLR1F, POLR1G, POLR2E, POLR2H, PPP1CA, PPP1CB, PPP1CC, PPP1R10, PRPF19, PRPF6, PTBP1, RACGAP1, RAD21, RAD50, RANGAP1, RBBP5, RBBP7, RBM10, RBM14, RBM15, RBM17, RBM25, RBM27, RBM28,
RBM33, RBM39, RBMX, RCOR1, RFC1, RFC2, RFC3, RFC4, RIF1, RPL11, RPL12, RPL13, RPL14, RPL22, RPL30, RPL31, RPL7, RPL7A, RPL8, RPLP0, RPLP2, RPS14, RPS15A, RPS18, RPS23,
RPS28, RPS3, RPS3A, RPS4X, RPS8, RRP1, RRP1B, RRP8, RUVBL1, RUVBL2, SART1, SCRIB, SEC13, SEH1L, SF3A1, SF3A3, SF3B1, SF3B2, SF3B3, SF3B4, SGO2, SHE, SHKBP1, SKA1, SKA3,
SMARCA4, SMARCA5, SMARCE1, SMC1A, SMC3, SNRNP200, SNRPA1, SNRPE, SNU13, SNX33, SPOUT1, SPTAN1, SPTBN1, SRRM2, SSBP4, SUPT16H, SYNCRIP, SYNE1, TARDBP, TBC1D10C, TBL1XR1, TBL3, TCOF1, THOC6, TJP1,
TJP2, TLDC2, TMOD3, TMPO, TOP1, TOP2A, TOP2B, TOX4, TPM1, TPM3, TRIM21, TRIM28, TRIP12, TUBA1C, TUBA3E, TUBA4A, TUBB, TUBB2A, TUBB3, TUBB4B, TUBB6, TXN, U2AF1, U2AF2, U2SURP,
UBE2K, UBE2N, UBQLN1, URB1, URB2, UTP18, UTRN, VIM, VIRMA, WDR18, WDR24, WDR36, WDR5, WDR59, WTAP, YWHAB, YWHAE, YWHAG, YWHAQ, ZC3H13, ZC3HAV1, ZFR, ZHX1, ZHX2, ZHX3
